Organism: Danio rerio
Source: Gene Ontology annotations
Aspect: molecular function
Evidence codes: IEA electronic annotation

Genes annotated directly: enables, IEA (9):
adra1aa adra1ab adra1ba adra1d adra2a adra2c adra2da adra2db adrb2b

Further genes annotated to more specific terms (21):
adrb3a, adrb3b, drd1a, drd2l, drd3, drd4-rs, drd4a, drd5a, drd5b, drd6b, drd7, htr1aa, htr1fa, htr1fb, htr4, htr5aa, htr7a, htr7b, htr7c, htr7d, si:dkey-247m21.3

GO term: adrenergic receptor activity
Combining with epinephrine or norepinephrine and transmitting the signal across the membrane by activating the alpha-subunit of an associated heterotrimeric G-protein complex.
Identifier: GO:0004935
Synonyms: adrenoceptor activity
Parent terms: is a G protein-coupled amine receptor activity
Child terms with annotated genes: alpha-adrenergic receptor activity (30); beta-adrenergic receptor activity (1)
